Organism: Xenopus tropicalis
Source: Alliance of Genome Resources disease annotations
Evidence codes: IEA electronic annotation

Associated genes (8):
- gja1 (gap junction protein alpha 1): implicated via orthology, IEA based on GJA1 (Hsa)
- nkx2-5 (NK2 homeobox 5): implicated via orthology, IEA based on NKX2-5 (Hsa), Nkx2-5 (Mmu)
- foxp1 (forkhead box P1): marker via orthology, IEA based on FOXP1 (Hsa)
- sap130 (Sin3A associated protein 130kDa): implicated via orthology, IEA based on Sap130 (Mmu)
- chchd3 (coiled-coil-helix-coiled-coil-helix domain containing 3): implicated via orthology, IEA based on Chchd3 (Dme)
- hand1 (heart and neural crest derivatives expressed 1): implicated via orthology, IEA based on Hand1 (Mmu)
- LOC100485637 (myosin-7): implicated via orthology, IEA based on MYH7 (Hsa)
- rbfox2 (RNA binding fox-1 homolog 2): marker via orthology, IEA based on RBFOX2 (Hsa)

Disease: hypoplastic left heart syndrome
A congenital heart disease characterized by abnormal development of the left-sided structures of the heart.
Identifier: DOID:9955
Synonyms: HLHS; left heart hypoplasia syndrome
Parent terms: is a congenital heart disease; is a syndrome
